Organism: Homo sapiens
Source: ChEA3 tissue library, skin
Content: genes co-expressed with the factor in samples of this tissue

Co-expressed genes (300):
DPM2, URM1, KLHL38, PSKH1, B4GALT2, SZRD1, RP11-568K15.2, FAM131C, UBE2FP2, COPG1, MANBAL, RXRB, FASTK, STK16, SELENON, SORBS3, ZNF358, ZNF736P10Y, VPS52, TCEA2, CENPO, CDK16, RP11-290I21.2, DVL3, CTDNEP1,
ELK1, TRAPPC1, SRM, ATF5, SLC35A4, AGPAT1, CCNQ, USB1, CMTM1, ZDHHC16, AUP1, ADORA2A, XPO6, CUL7, TBKBP1, SNRNP25, THRA, NCSTN, ERI3, BAX, TAFA1, TOMM40L, TADA3, HIGD2A, AKT2,
ZBTB45, CAMTA2, PPP5C, BET1L, PRKACA, ARHGDIA, MAZ, SLC35H1, PACS1, DCTD, ELOF1, WIZ, CUEDC1, DAP, SLC35B2, TAB1, PI4KA, ST6GALNAC6, MYPOP, CALM3, SLC25A38, MRPL37, CIZ1, C11orf24, E2F1,
WDTC1, ARAF, KCTD17, SLC38A12, CYB5R3, SLC2A4RG, UCK1, ATN1, SSBP4, RPL28, ERGIC3, SPATA20, AKT1, POLM, PCIF1, PRR7, TMUB1, PI4KB, TNIP2, MAST2, RIPOR1, CRTC1, ADCY3, CHID1, MAPK7,
ATG13, BTBD2, INO80E, CAPNS1, KLHL22, ABL1, TESK1, GOLGA2P1, MGRN1, GPS2, DGCR6L, NICOL1, MLLT1, GET3, SUMO3, KCTD2, CRTC2, MAF1, TAF6, AKT1S1, BTBD6, BAD, RNASEK, NSMF, RARA,
DDT, WASH7P, RIN3, FLOT1, GPR137, SHISA5, AC027612.6, PPP1R11, DDA1, PIGS, MRPL12, POLE4, RPS16, NDST2, MYBPHL, ARHGEF25, CCHCR1, WASHC5, ARF1, FBXO17, MED24, PITX3, ACP2, VEGFB, NAA60,
CDC25B, TFE3, E2F4, FAAP100, GNAS, BCKDK, RTN2, TJAP1, DDX49, CCM2, RPS10-NUDT3, CTD-2083E4.5, TMEM184B, PHC2, LZTS2, DCPS, HSF1, PTMS, ZYX, MAPKAPK2, ZDHHC1, TMEM222, USP21, AGTRAP, GPSM3,
RGL4, RANBP3, EGLN2, ZNF865, C19orf53, ZNF76, GRINA, MYO1C, RASA3, GNAI2, RP11-577H5.5, FAM174C, ADD1, RFNG, CSNK1G2, TBC1D9B, CIC, GBF1, TRAF7, TMED1, COPRS, NUBP2, NMT1, MAPKAP1, LAMTOR1,
RAB11B, NLE1, KIRREL1, HOXD3, MPG, CHCHD10, TBC1D25, STX5, POLD2, AP2M1, IRAK1, BANF1, MZT2B, SHKBP1, TSPAN17, GPS1, PLOD3, INPPL1, OGG1, MTSS2, ASCC2, RANGRF, ZNF346, ST6GALNAC4, POMGNT1,
XAB2, RAB11FIP3, LRP3, RAB34, AJM1, COPZ1, CPNE2, UNK, REPIN1, RBM15B, MON1A, RIC8A, TSPAN4, MLST8, LMF2, HEXA, PARVA, RP11-30M20.1, TNS2, HAX1, CTDSP1, SGTA, GNA12, ADCY6, SRCAP,
METTL27, PCBP4, AP2S1, MXRA7, RPS15, CNOT3, GTPBP6, SPESP1, NAPA, POLR2C, RAB5C, DUX4L50, RAB1B, CDIPT, CLCN6, ZBTB47, SLC4A2, YDJC, RP11-447H19.2, FAM27B, ANKRD52, ZNF319, LSM10, NME4, SNAPC2,
SYVN1, MYL6B, MRPS10P2, RPS2P5, YIPF3, TUBG1, ERGIC1, ZNF653, ZC3H7B, PIK3R2, ELF4, SLC25A6, TMEM42, SUV39H1, IQSEC2, TNPO2, NUCB1, BACC1, RABAC1, TUSC2, NPW, RPS28P7, SART1, SKIC2, ADGRA2

Transcription factor: SCMH1 (Scm polycomb group protein homolog 1)
